# Granulocytic myeloid-derived suppressor cell(G-MDSC), Biliary tract

Organism: Homo sapiens
Source: CellMarker 2.0
Tissue: Biliary tract
Condition: normal

Marker genes (2):
- FUT4 (fucosyltransferase 4): reported as CD15; experiment (PMID 32663198)
- ITGAM (integrin subunit alpha M): experiment (PMID 32663198)

Papers: Targeting tumor-associated macrophages and granulocytic myeloid-derived suppressor cells augments PD-1 blockade in cholangiocarcinoma. The Journal of clinical investigation 2020 (PMID 32663198)
